MPP89 PLEURA
Homo sapiens, Enrichr library Cancer Cell Line Encyclopedia

Set type: genes highly expressed in a cancer cell line relative to other lines
Resource: https://portals.broadinstitute.org/ccle/home

Genes (88):
ACTC1, ACTG2, AGTR1, C10orf67, C4BPB, CADM3, CCDC190, CCL26, CCNYL2, CETP, CNN1, CPA3, CPZ, CTAGE1, DIO2, DNMT3L, EGFLAM, FAM110B, FBXO2, FGF1, FRMPD4, FTCD, GFRA1, GTF2H5, IHO1,
KISS1, KRABD1, LINC00687, LOC100379224, LOC100505715, LOC100506286, LOC100507009, LOC100507632, LOC100652951, LOC149773, LOC151760, LOC386758, LOC400680, LOC400692, LOC441666, LOC643650, LOC728485, MEIOB, MGARP, MLNR, NEBL, NPPB, NRK, OLFML1, OLR1,
OXTR, PCDHGA1, PCDHGB6, PKD1L1-AS1, POSTN, PTH, RRH, SERAC1, SHC3, SLC12A8, SLC22A3, SSTR1, ST6GALNAC5, STGC3, SUN3, TAS2R39, TDRD9, TMEM52B, TRIM58, VIT, XK, ZFR2, ZNF208, ZNF257, ZNF300P1,
ZNF334, ZNF404, ZNF442, ZNF471, ZNF556, ZNF560, ZNF569, ZNF570, ZNF582, ZNF607, ZNF626, ZNF781, ZNF793
